# ribonucleoside triphosphate metabolic process

Organism: Homo sapiens
Source: Harmonizome dataset GO Biological Process Annotations 2015
Set type: biological process

The chemical reactions and pathways involving a ribonucleoside triphosphate, a compound consisting of a nucleobase linked to a ribose sugar esterified with triphosphate on the sugar. (Gene Ontology, GO_0009199)

Genes (78):
- ADCYAP1 (adenylate cyclase activating polypeptide 1)
- AK1 (adenylate kinase 1)
- AK2 (adenylate kinase 2)
- AK3 (adenylate kinase 3)
- AK5 (adenylate kinase 5)
- AK9 (adenylate kinase 9)
- ALDOA (aldolase, fructose-bisphosphate A)
- AMPD3 (adenosine monophosphate deaminase 3)
- ATP5F1A (ATP synthase F1 subunit alpha)
- ATP5F1B (ATP synthase F1 subunit beta)
- ATP5F1C (ATP synthase F1 subunit gamma)
- ATP5F1D (ATP synthase F1 subunit delta)
- ATP5F1E (ATP synthase F1 subunit epsilon)
- ATP5MC1 (ATP synthase membrane subunit c locus 1)
- ATP5MC2 (ATP synthase membrane subunit c locus 2)
- ATP5MC3 (ATP synthase membrane subunit c locus 3)
- ATP5ME (ATP synthase membrane subunit e)
- ATP5MF (ATP synthase membrane subunit f)
- ATP5MG (ATP synthase membrane subunit g)
- ATP5MGL (ATP synthase membrane subunit g like)
- ATP5PB (ATP synthase peripheral stalk-membrane subunit b)
- ATP5PD (ATP synthase peripheral stalk subunit d)
- ATP5PF (ATP synthase peripheral stalk subunit F6)
- ATP5PO (ATP synthase peripheral stalk subunit OSCP)
- ATP6V0A1 (ATPase H+ transporting V0 subunit a1)
- ATP6V0A2 (ATPase H+ transporting V0 subunit a2)
- ATP6V0A4 (ATPase H+ transporting V0 subunit a4)
- ATP6V1A (ATPase H+ transporting V1 subunit A)
- ATP6V1B1 (ATPase H+ transporting V1 subunit B1)
- ATP6V1B2 (ATPase H+ transporting V1 subunit B2)
- ATP7A (ATPase copper transporting alpha)
- BAD (BCL2 associated agonist of cell death)
- CAD (carbamoyl-phosphate synthetase 2, aspartate transcarbamylase, and dihydroorotase)
- CHCHD10 (coiled-coil-helix-coiled-coil-helix domain containing 10)
- CTNS (cystinosin, lysosomal cystine transporter)
- CTPS1 (CTP synthase 1)
- CTPS2 (CTP synthase 2)
- DMAC2L (distal membrane arm assembly component 2 like)
- ENTPD5 (ectonucleoside triphosphate diphosphohydrolase 5)
- FIGNL1 (fidgetin like 1)
- FXN (frataxin)
- GUK1 (guanylate kinase 1)
- ITPA (inosine triphosphatase)
- LDHC (lactate dehydrogenase C)
- MSH2 (mutS homolog 2)
- MT-ATP6 (mitochondrially encoded ATP synthase 6)
- MT-ATP8 (mitochondrially encoded ATP synthase 8)
- MT-CO1 (mitochondrially encoded cytochrome c oxidase I)
- NADK (NAD kinase)
- NDUFS1 (NADH:ubiquinone oxidoreductase core subunit S1)
- NIPSNAP2 (nipsnap homolog 2)
- NME1 (NME/NM23 nucleoside diphosphate kinase 1)
- NME3 (NME/NM23 nucleoside diphosphate kinase 3)
- NME4 (NME/NM23 nucleoside diphosphate kinase 4)
- NME5 (NME/NM23 family member 5)
- NME6 (NME/NM23 nucleoside diphosphate kinase 6)
- NME7 (NME/NM23 family member 7)
- NME8 (NME/NM23 family member 8)
- NME9 (NME/NM23 family member 9)
- NSF (N-ethylmaleimide sensitive factor, vesicle fusing ATPase)
- PKLR (pyruvate kinase L/R)
- PRKAG2 (protein kinase AMP-activated non-catalytic subunit gamma 2)
- RP2 (RP2 activator of ARL3 GTPase)
- SLC25A13 (solute carrier family 25 member 13)
- SLC25A25 (solute carrier family 25 member 25)
- STOML2 (stomatin like 2)
- SURF1 (SURF1 cytochrome c oxidase assembly factor)
- TCIRG1 (T cell immune regulator 1, ATPase H+ transporting V0 subunit a3)
- TEFM (transcription elongation factor, mitochondrial)
- TGFB1 (transforming growth factor beta 1)
- UCK1 (uridine-cytidine kinase 1)
- UCK2 (uridine-cytidine kinase 2)
- UCKL1 (uridine-cytidine kinase 1 like 1)
- UQCRB (ubiquinol-cytochrome c reductase binding protein)
- UQCRC1 (ubiquinol-cytochrome c reductase core protein 1)
- UQCRC2 (ubiquinol-cytochrome c reductase core protein 2)
- UQCRH (ubiquinol-cytochrome c reductase hinge protein)
- VPS9D1 (VPS9 domain containing 1)

Link: http://amigo.geneontology.org/amigo/term/GO:0009199
